# synovial fibroblast

Organism: Homo sapiens
Source: Harmonizome dataset TISSUES Text-mining Tissue Protein Expression Evidence Scores
Set type: tissue
Association: protein-tissue associations from automated text-mining of biomedical literature
Measurement: association by text-mining

Genes (327):
MMP1, MMP3, IL1B, TNF, MMP13, TIMP1, IL1A, IL6, IL1RN, PTGS2, CCL2, OSM, MMP2, PMFBP1, TGFB1, MMP14, ADAMTS4, ADAMTS5, VCAM1, PLG, IL17A, ACAN, TLR2, ICAM1, CXCL8,
COMP, TLR4, CD68, SAAL1, JUN, KANK4, COXFA4L2, FN1, MMP9, TIMP2, TLR3, BCKDHA, PSORS1C1, PRG4, CD44, KAT5, TNFRSF11B, ADAMTS3, MIPOL1, PTGES, CXCL12, SUMO1, CTSK, MMP10, MIR146A,
FGF2, CDH11, EGR1, CXCL1, DDR2, SAA2, AKT1, PLA2G4A, NFKBIA, MXRA5, CCL20, WDFY3, TNFRSF1A, PLAU, IL4, CTSS, TIMP3, IRAK1, TNFSF11, E2F2, CXCL5, IL32, IL18, PLOD2, PTGER4,
CCN2, F2RL1, DNAJC6, MMP8, KIF12, PLA2G10, IL33, CD4, MIF, PPARG, CCN4, PLA2G1B, CCL5, SAA1, DNAJB4, CSF2, MAP3K5, TINAGL1, IL23A, PTGS1, TNFRSF1B, SENP1, DNAJA4, IKBKB, CFDP1,
MEFV, ANXA5, CD58, FOS, TNFSF10, CXCL6, ANGPTL5, PLA2G2A, IL16, SAT1, LGALS3BP, HMGB1, CCL13, ITGA4, VASH1, MARCHF8, NFKBIL1, PADI2, CCL3, SPAM1, CHI3L1, PMF1, CXCL2, SEBOX, CTSB,
GPD1L, ITGA5, IL22RA1, IFNL1, ACP3, CX3CL1, ADIPOR1, ANGPT1, EIF2AK3, CD40, CD55, TOLLIP, HYAL1, CCR6, ITGA6, ADAM15, TNFSF15, STAT3, IRF9, IL10, VEGFA, C8B, S100A4, TADA1, IER2,
CARD17P, MMP7, CD40LG, HDAC9, MAPK14, IL11, TRAF6, CEMIP, SKIL, CHUK, CTF1, PLOD3, KNG1, PPBP, IL22, HSD11B1, SMAD2, CXCR3, NBPF8, IL18BP, CTSL, HYAL2, OPTC, LOXL3, FASLG,
MAP2K3, TP53, SPG7, TGFBR1, IL15, CAPN8, CXCL16, IL1R1, ELF3, PPARA, BMPR1A, CX3CR1, PDGFD, IL6R, CXCR6, ADIPOR2, CXCL10, TP53AIP1, DPP4, PARP1, MYD88, UGDH, CCL8, MATN3, BGN,
PDGFB, ETV4, THY1, COL1A1, IL13, JAK2, CXCL9, HAS1, SERPINE1, IL19, MIR223, HAS3, FBXO3, FGF1, CLCF1, ITGAL, MAPK11, CXCL11, ANGPT4, ADORA2A, ANGPTL7, TREX1, MBOAT2, CDKN1A, HIF1A,
IL34, CASP3, THBS2, GPRC5A, KLK11, ANPEP, ANGPTL1, TGFB2, IL2RA, PRELP, TIMP4, TNFRSF12A, MAPK13, SRC, PANX3, COL2A1, LGALS3, CXCL13, S100A12, AGER, IL17RB, TNC, ELANE, TENM1, IL17RA,
TTC34, UNC5A, HLA-DRB4, IL2, SLC25A19, BMAL2, HLA-DRB5, CASP4, SPRED1, TLR9, IRX1, SH3RF1, SYVN1, ANGPTL2, VIL1, CRP, HTRA1, CSF1, HDAC4, LIFR, IRAK2, CTSD, TNFSF13B, NAMPT, SNX9,
TAC1, DKK1, DBP, PHB2, CCRL2, FLT3LG, TNFAIP8, CHAD, CCDC34, CACNA1F, C1QA, CDSN, TRAF3, ROBO3, SMS, IRF3, CD163, IRAK4, CCR5, C5AR1, ADAM10, IL10RA, PPIA, PSAT1, DYNLRB1,
CLEC1B, CD80, RIPK2, H1-5, C5, SUMO3, ICOSLG, BMX, CD69, A2M, S100A8, MAPK9, IL5, FUT1, SUMO2, CCR1, TNFRSF6B, CD200R1, S100A9, COPS5, SIRT6, ADGRE5, HDAC11, MST1, IGFBP7,
KLRG1, BTK
